# L-glutamate dehydrogenase [NAD(P)+] activity

Organism: Sus scrofa
Source: Gene Ontology annotations
Aspect: molecular function
Evidence codes: IEA electronic annotation; ISS sequence or structural similarity

Catalysis of the reaction: L-glutamate + NAD(P)+ + H2O = 2-oxoglutarate + NH4+ + NAD(P)H + H+.

Genes annotated directly (1):
- GLUD1 (glutamate dehydrogenase 1): enables, IEA; ISS

Identifier: GO:0004353
Synonyms: L-glutamate:NAD(P)+ oxidoreductase (deaminating)
Parent terms: is a amino-acid dehydrogenase [NAD(P)+] activity
Child terms with annotated genes: L-glutamate dehydrogenase (NAD+) activity (1); L-glutamate dehydrogenase (NADP+) activity (1)
